Leptodactylus bolivianus: curated Gene Ontology annotations
Source: UniProt-GOA
Evidence codes: EXP inferred from experiment

extracellular region (cellular component, GO:0005576)
- P85090 (Ocellatin-4): located in, EXP PMID:17884127
- P83866 (Ocellatin-2): located in, EXP PMID:15648972
